Organism: Homo sapiens
Source: Gene Ontology annotations
Aspect: biological process
Evidence codes: IDA direct assay

Genes annotated directly (1):
- SLC5A8 (solute carrier family 5 member 8): involved in, IDA PMID:14966140; IDA PMID:15090606; IDA PMID:16805814; IDA PMID:17178845

Further genes annotated to more specific terms (7):
- MPC1
- MPC1L
- MPC2
- SLC16A1 (solute carrier family 16 member 1)
- SLC16A11 (solute carrier family 16 member 11)
- SLC16A3 (solute carrier family 16 member 3)
- SLC16A7 (solute carrier family 16 member 7)

GO term: pyruvate transport
The directed movement of pyruvate into, out of or within a cell, or between cells, by means of some agent such as a transporter or pore.
Identifier: GO:0006848
Parent terms: is a monocarboxylic acid transport
Child terms with annotated genes: pyruvate transmembrane transport (7)
